GAPVD1 (Homo sapiens): relations recorded in curated interaction databases

GAPVD1 interacts with ACACA (BioGRID) [PMID 35831314]; ACTC1 (BioGRID) [PMID 30890647]; ADRM1 (BioGRID) [PMID 35831314]; AGO2 (BioGRID) [PMID 25681748]; AHCYL1 (BioGRID) [PMID 35831314]; APEX1 (BioGRID) [PMID 28986522]; ARL5B (BioGRID) [PMID 35844135]; AURKA (BioGRID) [PMID 26186194, 32989298]; AXIN1 (IntAct/BioGRID) [PMID 26496610]; BAG2 (BioGRID) [PMID 33961781]; BIRC3 (BioGRID) [PMID 30948266]; BRCA1 (BioGRID) [PMID 34591612]; BZW1 (BioGRID) [PMID 35831314]; CAD (BioGRID) [PMID 35831314]; CALM1 (BioGRID) [PMID 35831314]; CALM2 (BioGRID) [PMID 35831314]; CALM3 (BioGRID) [PMID 35831314]; CBL (BioGRID) [PMID 17545148]; CCDC6 (BioGRID) [PMID 22863883]; CCDC8 (BioGRID) [PMID 24711643]; CCNF (BioGRID) [PMID 36114006]; CDH1 (BioGRID) [PMID 25468996]; CEP192 (IntAct) [PMID 35709258]; CFTR (IntAct) [PMID 36012204]; COPS2 (BioGRID) [PMID 22939629].
GAPVD1 interacts with COPS5 (BioGRID) [PMID 31950832]; CPT2 (BioGRID) [PMID 35831314]; CSNK1A1 (IntAct/BioGRID) [PMID 27684187, 28514442, 32707033, 33961781, 35271311, 36736316]; CSNK1A1L (BioGRID) [PMID 33961781, 36736316]; CSNK1D (IntAct/BioGRID) [PMID 28514442, 32707033, 33961781, 35271311, 36736316]; CSNK1E (IntAct/BioGRID) [PMID 26496610, 28514442, 32707033, 33961781, 35271311, 36736316]; CUL3 (BioGRID) [PMID 35563538]; DCAF15 (BioGRID) [PMID 31452512]; DUSP13A (BioGRID) [PMID 27432908, 28675297]; DUSP13B (BioGRID) [PMID 27432908, 28675297]; DUSP19 (BioGRID) [PMID 28675297]; DUSP22 (BioGRID) [PMID 28675297]; DYRK2 (IntAct) [PMID 32707033]; EEA1 (IntAct/BioGRID) [PMID 29568061]; EEF1AKMT3 (BioGRID) [PMID 33961781]; EGLN3 (BioGRID) [PMID 26972000]; EIF4G1 (BioGRID) [PMID 35831314]; ELAVL1 (BioGRID) [PMID 19322201]; EP300 (BioGRID) [PMID 30110629]; EPS15L1 (IntAct/BioGRID) [PMID 27173435]; ESR2 (BioGRID) [PMID 29509190]; EXOSC7 (BioGRID) [PMID 35831314]; FAF1 (BioGRID) [PMID 35831314]; FAM110D (BioGRID) [PMID 33961781]; FBXO11 (BioGRID) [PMID 33961781].
GAPVD1 interacts with FGFR2 (IntAct/BioGRID) [PMID 28514442, 33961781]; FLII (BioGRID) [PMID 35831314]; FOXB1 (IntAct/BioGRID) [PMID 25609649]; FOXF1 (IntAct/BioGRID) [PMID 25609649]; FOXK1 (BioGRID) [PMID 22863883]; FOXL1 (IntAct/BioGRID) [PMID 25609649]; GBF1 (BioGRID) [PMID 31519766]; GGH (BioGRID) [PMID 33961781]; GIGYF2 (BioGRID) [PMID 35831314]; GNS (BioGRID) [PMID 35831314]; GOLGA1 (BioGRID) [PMID 34079125]; GOLGA4 (BioGRID) [PMID 35831314]; GPRC6A (BioGRID) [PMID 26496610]; GSK3A (BioGRID) [PMID 36779422]; GSK3B (BioGRID) [PMID 36779422]; GTF3C4 (IntAct/BioGRID) [PMID 27173435]; HDAC1 (BioGRID) [PMID 34709266, 35831314]; HIF1AN (BioGRID) [PMID 26972000]; HNRNPR (BioGRID) [PMID 22863883]; HOOK3 (BioGRID) [PMID 28718761]; HSF1 (IntAct/BioGRID) [PMID 27173435]; HSPA1A (BioGRID) [PMID 33961781]; HSPA1B (BioGRID) [PMID 33961781]; HSPA2 (BioGRID) [PMID 33961781]; HSPA5 (BioGRID) [PMID 35831314].
GAPVD1 interacts with HSPA7 (BioGRID) [PMID 33961781]; HSPA8 (BioGRID) [PMID 35831314]; HSPA9 (BioGRID) [PMID 35831314]; HSPB1 (IntAct/BioGRID) [PMID 25277244]; HSPH1 (BioGRID) [PMID 35831314]; IQGAP1 (BioGRID) [PMID 22863883]; IVNS1ABP (IntAct/BioGRID) [PMID 27173435]; KCNAB2 (BioGRID) [PMID 26186194]; KDM1A (BioGRID) [PMID 34709266]; KIF14 (BioGRID) [PMID 31586073]; KPNA2 (BioGRID) [PMID 35831314]; LIN28A (IntAct) [PMID 34816099]; LMBR1L (BioGRID) [PMID 31073040]; LRPPRC (BioGRID) [PMID 35831314]; LRRC47 (BioGRID) [PMID 22863883]; LRRK2 (IntAct) [PMID 31046837]; MBD2 (BioGRID) [PMID 35831314]; MCC (BioGRID) [PMID 33961781]; MCM2 (IntAct/BioGRID) [PMID 27173435]; MCM4 (IntAct/BioGRID) [PMID 27173435]; MCM6 (IntAct/BioGRID) [PMID 27173435]; MDP1 (BioGRID) [PMID 28675297]; MED17 (BioGRID) [PMID 33961781]; MICU2 (IntAct/BioGRID) [PMID 26186194, 28514442, 33961781]; MYH10 (BioGRID) [PMID 35831314].
GAPVD1 interacts with MYH9 (BioGRID) [PMID 35831314]; NAA40 (BioGRID) [PMID 33916271]; NCAPG (BioGRID) [PMID 35831314]; NPAS1 (BioGRID) [PMID 33961781]; NR3C1 (BioGRID) [PMID 22863883]; NTRK1 (BioGRID) [PMID 25921289]; NXF1 (BioGRID) [PMID 22658674]; PARP1 (BioGRID) [PMID 35013556]; PDIA6 (BioGRID) [PMID 35831314]; PER2 (BioGRID) [PMID 33961781]; PHF21A (BioGRID) [PMID 34709266]; PLEKHA4 (BioGRID) [PMID 31091453]; PLK1 (BioGRID) [PMID 25659891]; PPP2R2A (BioGRID) [PMID 35831314]; PPP6R3 (BioGRID) [PMID 35831314]; PRKAR2A (BioGRID) [PMID 35831314]; PRKN (BioGRID) [PMID 35256949, 35509820, 35987950]; PRMT1 (BioGRID) [PMID 35831314]; PRMT5 (BioGRID) [PMID 35831314]; PRNP (BioGRID) [PMID 36543142]; PSMA6 (BioGRID) [PMID 35831314]; PSMB7 (BioGRID) [PMID 35831314]; PSMC1 (BioGRID) [PMID 35831314]; PSMC2 (BioGRID) [PMID 35831314]; PSMC3 (BioGRID) [PMID 35831314].
GAPVD1 interacts with PSMC5 (BioGRID) [PMID 35831314]; PSMC6 (BioGRID) [PMID 35831314]; PSMD1 (BioGRID) [PMID 35831314]; PSMD11 (BioGRID) [PMID 35831314]; PSMD13 (BioGRID) [PMID 35831314]; PSMD2 (BioGRID) [PMID 35831314]; PSMD3 (BioGRID) [PMID 35831314]; PTPDC1 (BioGRID) [PMID 28675297]; RAB35 (BioGRID) [PMID 34079125]; RAD21 (BioGRID) [PMID 22145905]; RASA2 (BioGRID) [PMID 26344197]; RASA3 (BioGRID) [PMID 26344197]; RASAL1 (BioGRID) [PMID 26344197]; RELA (BioGRID) [PMID 35831314]; RNF123 (BioGRID) [PMID 29676528]; RNF4 (BioGRID) [PMID 29180619]; RNF43 (BioGRID) [PMID 34702444]; RO60 (BioGRID) [PMID 35831314]; RUFY1 (BioGRID) [PMID 36282215]; SF3A1 (BioGRID) [PMID 22863883]; SFN (IntAct/BioGRID) [PMID 36931259]; SIRT6 (BioGRID) [PMID 34244565]; SIRT7 (BioGRID) [PMID 22586326]; SMC2 (BioGRID) [PMID 35831314]; SMC4 (BioGRID) [PMID 35831314].
GAPVD1 interacts with SNX24 (IntAct/BioGRID) [PMID 28514442, 33961781]; SPAG9 (IntAct/BioGRID) [PMID 27173435, 35831314]; SPATA46 (IntAct/BioGRID) [PMID 26186194, 28514442, 33961781]; SQSTM1 (BioGRID) [PMID 30581152]; STAU1 (BioGRID) [PMID 30948266]; STIP1 (BioGRID) [PMID 33239621]; SUMO2 (BioGRID) [PMID 32786267]; TGM2 (BioGRID) [PMID 35831314]; TGOLN2 (IntAct/BioGRID) [PMID 29568061]; THRSP (BioGRID) [PMID 33961781]; TIPARP (BioGRID) [PMID 35439318]; TRIM67 (BioGRID) [PMID 36215168]; TSSK1B (IntAct/BioGRID) [PMID 26186194, 28514442, 33961781]; TXNL1 (BioGRID) [PMID 35831314]; UBE2Q1 (BioGRID) [PMID 35831314]; USP15 (IntAct/BioGRID) [PMID 27173435]; USP32 (BioGRID) [PMID 33961781]; VAV2 (IntAct/BioGRID) [PMID 18654987]; VIRMA (BioGRID) [PMID 29507755]; VTA1 (BioGRID) [PMID 35831314]; XPO1 (BioGRID) [PMID 26673895]; YWHAB (IntAct/BioGRID) [PMID 15324660, 17353931, 24255178, 26344197, 28514442, 33961781 and 1 more]; YWHAE (BioGRID) [PMID 35271311, 35831314]; YWHAG (IntAct/BioGRID) [PMID 28514442, 33961781, 35271311, 36931259]; YWHAH (IntAct/BioGRID) [PMID 28514442, 33961781, 36931259].
GAPVD1 interacts with YWHAZ (IntAct/BioGRID) [PMID 15161933, 35271311]; ZDHHC5 (IntAct) [PMID 31402609]; ZNF618 (BioGRID) [PMID 27129234]; ZRANB1 (BioGRID) [PMID 35944360].